Organism: Candidozyma auris
Source: Gene Ontology annotations
Aspect: cellular component
Evidence codes: IEA electronic annotation

Genes annotated directly (1):
- B9J08_003034: located in, IEA

Further genes annotated to more specific terms (4):
B9J08_002403, B9J08_003828, B9J08_000970, B9J08_004970

GO term: microtubule plus-end
The growing (plus) end of a microtubule. In vitro, microtubules polymerize more quickly at the plus end than at the minus end. In vivo, microtubule growth occurs only at the plus end, and the plus end switches between periods of growth and shortening, a behavior known as dynamic instability.
Identifier: GO:0035371
Synonyms: growing microtubule plus end; microtubule plus end
Parent terms: is a microtubule end
Child terms with annotated genes: cytoplasmic microtubule plus-end (4)
